Organism: Mus musculus
Source: PTMsigDB
Category: kinase substrate sites curated by PhosphoSitePlus

Substrates and sites (20):
- Tom1l1 (target of myb1-like 1 (chicken)): Y441; Y440; Y457; Y392
- Havcr1 (hepatitis A virus cellular receptor 1): Y299
- Nfe2l2 (nuclear factor, erythroid derived 2, like 2): Y568
- Ido1 (indoleamine 2,3-dioxygenase 1): Y253
- Dlg2 (discs large MAGUK scaffold protein 2): Y348
- Gprc5b (G protein-coupled receptor, family C, group 5, member B): Y307; Y330; Y383
- Prkcd (protein kinase C, delta): Y311; Y332
- Kirrel1 (kirre like nephrin family adhesion molecule 1): Y716; Y638; Y719; Y637
- Nox4 (NADPH oxidase 4): Y566
- Cd3e (CD3 antigen, epsilon polypeptide): Y170; Y181
- Was (Wiskott-Aldrich syndrome): Y293
- Grin2b (glutamate receptor, ionotropic, NMDA2B (epsilon 2)): Y1472; Y1252; Y1336
- Q8BM65: Y300; Y277
- Ctnnb1 (catenin beta 1): Y142
- Gabrg2 (gamma-aminobutyric acid type A receptor, subunit gamma 2): Y413
- Israa (immune system associated SCR family kinase partner): Y102
- Ctla4 (cytotoxic T-lymphocyte-associated protein 4): Y201; Y218
- Cdk5 (cyclin dependent kinase 5): Y15
- Cyth2 (cytohesin 2): Y381
- Apbb1ip (amyloid beta precursor protein binding family B member 1 interacting protein): Y267; Y427

Kinase: Fyn (Fyn proto-oncogene, Src family tyrosine kinase)
